Regulator (lncRNA or gene): DDX11 (DEAD/H-box helicase 11)
Species: Homo sapiens
Database: LncTarD

Positively regulated targets (2):
- SNAI1 (snail family transcriptional repressor 1): Esophagus squamous cell carcinoma, ceRNA(miR-30d-5p), WNT/beta-catenin signaling pathway(+);cancer progression(+);epithelial to mesenchymal transition(+); PMID 34866524
- ZEB2 (zinc finger E-box binding homeobox 2): Esophagus squamous cell carcinoma, ceRNA(miR-30d-5p), WNT/beta-catenin signaling pathway(+);cancer progression(+);epithelial to mesenchymal transition(+); PMID 34866524
